Optic nerve hypoplasia familial bilateral
Homo sapiens, Enrichr library Rare Diseases AutoRIF ARCHS4 Predictions

Set type: genes associated with a disease
Resource: https://amp.pharm.mssm.edu/geneshot/

Genes (200):
ZNF704, DDR1, SHC2, TCAF1, NR2F6, TSPAN18, FAM171A1, PCBP4, LZTS2, EFS, PLXNA1, VWF, RCOR2, TENM4, MEGF8, VWA1, FBN3, BCAR1, ARHGAP39, AFDN, SORBS3, GAREM2, GYG2, LGR4, MEX3A,
MDFI, SIK2, PHLDB1, NFATC4, RASSF8, NID1, COL27A1, EFNB2, LLGL1, MEX3D, NTN1, TMEM132A, EPHB4, ARHGEF16, PTPRS, FSCN1, ADGRL1, TBC1D16, DVL3, NOTCH3, PC, CDC42EP1, AHDC1, GATA6, WASF3,
HYAL2, MTCL2, PTPRB, MMP15, PCDH1, ZBTB12, SPG7, KIF26A, SERPINA5, ZNF205, IGF2BP2, EPAS1, SDC3, SIX5, CTXN1, PRRC2B, ATN1, VANGL2, KCTD15, CNTFR, SDK1, PTOV1, FBXL7, CHPF, VGLL4,
CBARP, WFS1, CHRDL1, NYNRIN, AGAP1, TMEM98, ARVCF, SMARCA4, ARHGAP35, TSPAN9, ZNF618, PTPRM, TTYH3, SHANK3, SCRIB, GATA4, NEO1, SOX9, PTPRF, LAMA4, FGFR1, PARD3, AMOTL1, NT5DC2, MACROH2A2,
CACHD1, CSNK1E, ZNF462, ADGRL2, EFNB1, NLGN2, MYH10, DBN1, ADAMTS7, LRIG3, ZNF219, NXN, NCOR2, FIGNL2, ADCY6, CAMSAP3, PLEKHG5, KDELR1, SALL1, TSKU, MARCKSL1, PTK7, FZD8, CTNNA1, DAG1,
FBXL19, DCHS1, ZFTA, SERPINF1, DENND2B, SMO, BOK, SELENON, LAMB1, ZNF358, PLEKHA6, ARHGEF17, LAMB2, HS6ST1, CHD7, SORCS2, GPT2, MCAM, CARD10, SOX12, RET, DOCK6, DAB2IP, B4GALNT4, RGMA,
LRP6, POU3F3, CEP170B, PCGF2, OBSL1, MDK, FAM171A2, DTX3, TOMM70, ASAP3, MEIS3, CYTH2, TENM3, TNS2, CD276, CTNND1, PTPN21, PLXNB1, CDC42BPB, MPDZ, PPP1R26, PRXL2A, SOX13, TSPAN11, HSPG2,
PKDCC, CDC42EP4, AGRN, LAMA5, TLE1, CRABP2, DOCK1, TEAD2, JCAD, MXRA7, FOXP4, PRR36, WNK2, COL18A1, PIK3R2, DLG5, FGF17, CNOT12, PTMS, IGFBP2, SH3BP4, LTBP3, SLIT2, ARHGEF15, NINL
